FGFR4 ligand binding and activation
Homo sapiens, Harmonizome dataset Reactome Pathways 2024

Link: https://reactome.org/PathwayBrowser/#/R-HSA-190322
Set type: pathway
Association: protein-pathway associations from curated pathways
Measurement: association by literature curation

Genes (14):
- FGF2 (fibroblast growth factor 2)
- FGF18 (fibroblast growth factor 18)
- FGF1 (fibroblast growth factor 1)
- FGF8 (fibroblast growth factor 8)
- FGF16 (fibroblast growth factor 16)
- FGFR4 (fibroblast growth factor receptor 4)
- FGF6 (fibroblast growth factor 6)
- FGF20 (fibroblast growth factor 20)
- FGF17 (fibroblast growth factor 17)
- KLB (klotho beta)
- FGF23 (fibroblast growth factor 23)
- FGF4 (fibroblast growth factor 4)
- FGF9 (fibroblast growth factor 9)
- FGF19 (fibroblast growth factor 19)
